Organism: Macaca mulatta
Source: Gene Ontology annotations
Aspect: molecular function
Evidence codes: IBA biological aspect of ancestor; IEA electronic annotation

Genes annotated directly (1):
- STING1 (stimulator of interferon response cGAMP interactor 1): enables, IBA; IEA

GO term: cyclic-di-GMP binding
Binding to cyclic-di-GMP, cyclic dimeric guanosine monophosphate.
Identifier: GO:0035438
Synonyms: 3',5'-cyclic di-GMP binding; c-di-GMP binding; cyclic dinucleotide di-GMP binding
Parent terms: is a cyclic nucleotide binding; is a guanyl ribonucleotide binding; is a anion binding
